# RPS6KA1 human kinase ARCHS4 coexpression

Organism: Homo sapiens
Source: Enrichr library ARCHS4 Kinases Coexp
Set type: genes whose expression correlates most with the named gene across public RNA-seq samples
Resource: http://amp.pharm.mssm.edu/archs4

Genes (299):
S1PR4, TEP1, ABTB1, RHOG, WAS, LRP10, LILRA6, TAP2, LITAF, NCF1, PBX2, RGS19, PREX1, AP5B1, CD4, FRAT1, TNFRSF1A, SHKBP1, AC018755.18, TNFRSF10C, PTPN6, STAT6, PARVG, TAGLN2, ADGRE2,
FGR, R3HDM4, CYTH1, SLC15A3, AKNA, YPEL3, WIPF1, PNPLA6, SLC11A1, DNM2, SECTM1, TYMP, GRB2, SH3BP2, DEF6, RELT, TNFRSF14, FKBP8, TGFB1, CHST11, SAP25, RGS14, LCP1, SLC12A9, DENND3,
ADCY7, LGALS9, DYSF, IL17RA, FPR1, PLBD1, LCP2, PTAFR, EHBP1L1, NCKAP1L, ARHGEF18, RASAL3, PIK3CD, ARHGEF2, HLA-B, ADGRG3, NADK, TYROBP, RNF166, SLC6A6, LRRC25, ITGB2, PLEKHO2, SMAP2, STAT5B,
MYO9B, STXBP2, SIGLEC14, CTDSP1, TYK2, NRROS, NLRP6, EML3, TSC22D4, NCF4, JAML, FERMT3, TRAPPC14, HK3, RASSF2, ARHGEF1, PIK3R5, KCNAB2, IL10RA, HCK, ZBTB7B, RNASET2, ARRB2, PIK3AP1, MYD88,
NLRC4, GPSM3, ARAP1, MPEG1, SLC46A2, DPEP2, RAB43, UNC13D, EVI2B, CCR3, ADAM8, NBEAL2, OSCAR, INPP5D, RASGRP4, THEMIS2, CD53, SIGLEC10, PSTPIP1, RNPEPL1, ARHGAP4, RASSF5, TNFRSF1B, OGFR, VAV1,
NFAM1, ARHGAP27, FCGR3A, FPR2, FCGR2B, RAPGEF1, DOCK2, SNAI3, MMP25, SIPA1, LAPTM5, RIPOR2, NCF1C, TLR1, C5AR1, ISY1-RAB43, FAM78A, CSF2RB, CORO1A, FMNL1, AOAH, ALOX5, IMPDH1, SIGLEC9, TMEM127,
MICAL1, ANXA11, SIRPB1, NOD2, P2RY13, RIN3, ICAM3, TRPV2, FLOT2, CFP, TFEB, GMIP, MSRB1, GRK2, ITGAX, MGAT1, MBOAT7, GLT1D1, CSK, PLCB2, TMC6, RIPK3, ITGAM, DENND1C, PPP1R18,
LRCH4, CTSS, GRK6, ADGRE3, COTL1, MCL1, LILRA1, PPP1R9B, CPPED1, RXRA, FRAT2, HCLS1, MAP3K11, DOCK8, ATG16L2, SH3BP5L, IL6R, CCDC88B, KCNE3, SIRPA, PTPRJ, MYO1G, TAP1, HLA-C, TWF2,
PITPNM1, RAC2, STK10, ARHGAP45, SIRPB2, ABCA7, HLA-E, TNFSF13, CHST15, BCL6, LYN, SIGLEC5, SAMHD1, FAM157A, PRMT2IP, PPP6R1, TBC1D10C, DBNL, EFHD2, ITGAL, TLR2, UNC93B1, HLA-A, MYO1F, ZDHHC18,
SH3BP1, CCR1, MNDA, RARA, TLN1, NCF2, KLF13, FCGR3B, CXCR1, SPI1, OAZ1, GIMAP8, LST1, VSIR, LILRB2, CYBC1, CXCR2, AQP9, PTK2B, C19orf38, CEACAM3, NCF1B, STK40, PPM1M, TLR8,
GNAI2, FAM53B, SUN2, CLEC7A, DOK3, XPO6, ATP2A3, ZYX, LFNG, CORO7, APBB1IP, FFAR2, LSP1, SASH3, KCNQ1, GAK, SELPLG, DENND4B, MSN, ARHGAP9, RASGRP2, CSNK1G2, MOB3A, LILRA2, ARHGAP30,
MAN2B1, CDC42SE1, FGD3, TCIRG1, HRH2, LIMD2, LILRB3, CYBA, CYTH4, CYBB, BCL3, SYK, PILRA, CD300LB, TXNIP, ADGRE5, MAP3K3, TRIM25, RASSF3, PSD4, SBNO2, ARHGAP25, C11orf21, PRKCD
